# MP_ABNORMAL_KIDNEY_ENZYME_COENZYME_LEVEL

Organism: Mus musculus
Source: MSigDB 2026.2.Mm, Mammalian Phenotype Ontology

any anomaly in the level of any enzyme or their cofactors, that act as catalysts to induce chemical changes in other substances, in the kidney

Members (5):
- Coq8a (coenzyme Q8A)
- Coq9 (coenzyme Q9)
- Cldn2 (claudin 2)
- Ap3b1 (adaptor-related protein complex 3, beta 1 subunit)
- Cyp19a1 (cytochrome P450, family 19, subfamily a, polypeptide 1)

Exact source: MP:0014770
